HDGF (heparin binding growth factor) (part 1 of 2)
Homo sapiens, TFLink, small- and large-scale evidence

Targets (5283):
SCN5A, ACTL6A, IER3, SLC40A1, MIS12, CCNG1, CIMIP5, CATSPER1, RNASET2, ATP6V0A1, CTRL, HIGD1A, GRIN2D, CNDP2, TRIP10, CIROP, CLDN6, HSD17B8, OSBP, PDXP, UBAC1, RBM14, HBM, KLHL10, SNX33,
PLBD1, LRRC23, UBE2J2, STARD10, THUMPD3, LYL1, STRN3, AMHR2, RNF5, INAFM1, ABHD13, EIF2AK3, HNMT, C11orf98, LPAR1, NFIC, FLNC, RAB7B, HES2, DIAPH3, SH3BP5, SLC34A1, FKBP2, CASC3, SCRT2,
RPL36AL, MYC, NDUFA1, SPIDR, SLC25A42, STIM1, VPS52, COMT, SNRPA, OR51B5, CLIC1, FAM221B, ZBTB7B, USP45, TIMM44, CS, CHMP1B, PHF5A, USP28, GPR155, PTER, DNALI1, CXXC5, CHMP1A, TSC2,
ADAMTS3, ORC5, RNF208, PRLH, AQP5, JTB, RING1, PWWP3A, PFN1, C6orf136, MASTL, ACVRL1, GPLD1, METTL1, NSDHL, UQCC2, CTSD, TONSL, AGPAT3, NFYB, ECH1, YY1AP1, UBQLN4, CSF1, GNAI2,
NBL1, ERMARD, RPL22, WASHC5, NRN1L, ILRUN, SCAF1, DNMT3B, PAXX, CERT1, RICTOR, RARG, DCAF10, TMEM175, MARCKSL1, STAT2, FCMR, PIGV, CCNL2, CDK5, CUX1, ZNF425, HERPUD2, G6PC3, INSRR,
ATAD3C, SLC29A3, PTK2B, POLD2, TMEM41B, ADAM9, AGBL5, ASPSCR1, TUBB6, LIME1, RANBP3, APEH, ZNF83, SKIL, RALY, NOL3, FGFR4, TXNIP, LSR, DAZAP1, SREBF2, ATL3, KRTAP5-10, PPP2R5B, THUMPD2,
TENT4A, SELENOF, NSA2, AKNA, MOSMO, BLVRB, NRARP, CPEB4, B4GALT1, EPM2AIP1, MTCP1, DCUN1D5, NMI, CLSTN3, SLC50A1, TPPP3, SUOX, RBMXL1, RIF1, MBD5, WDSUB1, PRX, MICALL1, PGAP6, NIT2,
TNFRSF4, IDH1, RSAD2, SCIN, ALG6, RUBCN, NECAP1, CYB561D2, ZNF518A, MDM2, CENATAC, SAMD9L, TMEM63A, HYCC1, PCNT, IL27RA, GGN, SF3B4, ACAP2, KHNYN, PHAF1, HSD17B10, PSMC3IP, NBPF1, TXNRD2,
KANK2, RBM23, PSMD5, RC3H1, C8G, DENND1B, WDR54, GEMIN7, TRIP6, POP5, XRRA1, C1orf50, PRSS16, KIF11, PHF23, ATF6B, CTDSPL, XYLT2, SRSF10, DNM1, MTA2, CARS2, TIMM9, TMEM263, ZNF888,
VWA5A, KLHL22, MGAT4B, PEDS1, DDB2, ZBTB11, LCA5, CCDC86, RBM7, CRYBB1, WIZ, FAAP20, TRIM33, HMBOX1, CPAMD8, ZYX, SLC49A4, FARS2, MUC1, ZFTRAF1, GLS, ABCF1, GOLGA7B, GFM1, PDCD1,
OST4, SRRM5, H2BC15, NME4, SALL2, LRRC8A, AGPAT5, C6orf52, IMP3, SURF6, ADAM17, KYAT1, RABGEF1, UBAP2L, SLC2A13, PPIB, ELOF1, SREBF1, PRDX6, FUNDC2, ANKRD54, BAD, LRSAM1, KCTD2, DAO,
PLEKHO1, PLEC, SLC27A1, JUN, SF3A2, MRTFA, SELENBP1, CDKL3, STK3, COX14, SOX18, GPR35, YPEL1, TNFAIP2, CDHR3, MMP28, OXSR1, NTN3, BCS1L, CAPRIN1, XKR8, CUL3, RNFT1, IKBKB, SLC6A6,
KRT15, PDAP1, MLLT6, NPM3, ZNF771, SERP1, SLC26A1, ADORA2B, SAMTOR, FN3KRP, LSM11, JMJD1C, GAPDH, SESN1, STOM, AZU1, MMP11, CPTP, THAP11, IFITM10, NFU1, FDX2, GPSM1, DNASE1L2, TMEM184B,
CLASRP, ATF7IP, SPTAN1, FASN, PHC1, ANKRD39, RSPH1, SDHAF1, ELOVL1, TMEM116, ZSWIM4, RNF207, KBTBD2, ZNF513, ZNF653, SARS1, JAGN1, RNASEH1, ETF1, VAMP4, HERPUD1, PCLAF, FARP2, AARS1, SUPT5H,
ESYT2, CASP2, NEDD8, DDX49, MAPK1IP1L, DNAJA3, RNASEH2A, STIM2, FAM174C, DLG4, S100Z, EIPR1, ACSF2, IQCK, GNAS, ACSL6, RTRAF, MRPL4, SAP130, KCNMB3, TPI1, BCL7B, RSPO4, SUCLA2, HRC,
NLE1, PSMC6, TRIB1, MIDN, NR4A1, SPEG, LYPLA2, TLR5, AURKAIP1, POLR1A, AGPAT1, EOGT, SRSF5, CIMIP2B, ATP23, CEP131, ARL5B, UBC, IGF2BP2, ODF2, SMIM10L2B, GORASP1, PURB, CUTA, RAB36,
BRF2, FAM131A, VAMP3, WFIKKN2, MFSD2B, KCNH4, NMT1, VAMP8, ABCD1, RNF44, TEX54, MLX, PRR19, CYSRT1, PKM, DAND5, RSAD1, BSG, TRPV6, CAPG, SIRAL1, STX16-NPEPL1, TCF7L2, CDC42, HPS1,
DBN1, PPP1R7, MRPS18A, FANCE, EIF3K, LRP8, PTOV1, ZNF213, ATP8B2, LLGL2, TNFRSF18, GNAT2, NDUFB9, GCSH, CACNG5, PRKAA1, USP24, TK1, TRAF7, NAGA, ARAF, GDI1, SANBR, LTAP1, MTMR11,
SNIP1, MICALL2, ZKSCAN4, GPN3, CTNNAL1, CTSZ, UBAP2, ALDH1B1, GLB1L, KLF16, NUTF2, PDZK1IP1, MPRIP, PTGIR, TRIB2, PASK, INO80, PHKB, SLC22A4, ZNF598, CDC6, IQCN, TGIF2, IFFO1, AP1B1,
SBNO2, RIPOR3, RNASEL, ZNF584, DEDD2, TMEM91, WASF1, LRRC45, UQCC6, SYCN, MYL12A, RCHY1, DIPK1A, TSPAN14, ATPAF1, ZCCHC17, ATOSB, TMEM79, ZNHIT6, FST, PML, HROB, GHRL, TIPIN, ZC3HAV1,
XRN1, TENT2, PXN, ELANE, RPL10A, RUSC2, PCED1B, DYRK2, DOK4, STPG1, PIPOX, PPP2R1A, PDF, IRF3, HOXB2, NECAP2, RGL2, HPN, NATD1, MTHFR, ZSWIM3, MARK2, COL8A2, COPZ1, MAEL,
ZNF592, VPS11, PACS1, SZT2, HSPB1, ADGRG3, ATP8B3, ZNF251, EXOC6, PFKM, CEP85, SIGLEC6, NDUFAF7, JMJD4, ERCC2, DDX46, NCR1, TNS2, ARMCX6, DUSP1, TNXB, ZNF627, DUT, NFE2L2, HINFP,
NCOR2, RPL36A-HNRNPH2, RAB26, PYGM, TRMT112, ATP13A2, RAB3A, ALDH5A1, TAF5, C4orf33, PALM3, CARINH, ZNRF1, PALM, TNFSF12, XTBD1, TRIM66, PUS1, GNG3, GET3, RPRD2, TRAF2, OSBPL5, TMEM62, GSTA4,
P2RY6, ATP2A3, CEACAM7, PPTC7, MEGF9, SNX10, UNC45A, IKBKG, ZNF646, NPAT, EEF1B2, CALR3, CASTOR1, RGCC, IPO11, CLN8, RGS14, FAM89B, PAK2, RUFY3, THRSP, YBX2, IST1, APC, C2,
ANKRD35, SF3B3, LRFN4, SLC35A4, MPIG6B, PRMT5, DCTN1, SPACDR, GXYLT1, PSENEN, MTFR1, ZBTB47, SERPINB1, STKLD1, STMP1, ZNF622, ARMH1, TBX6, MIGA2, TMEM39B, PROCR, PNCK, DLL1, CEP57, ANP32B,
RNF41, ZNF865, MUTYH, FBXL3, TSPAN4, NEIL2, NCOA3, NR0B2, CHD3, YOD1, ASXL1, TOB1, FMR1, ANKRD23, KCNJ6, GSTM4, EMID1, ALDH16A1, RPL39L, TMEM222, UQCC5, TESK2, PDCD4, PPP1R12C, ACADM,
ENKD1, PIGZ, RNF170, TBC1D10B, MAP1S, HNRNPK, CMIP, MAN1A2, ZNF276, PNPLA7, ATAD2, SETD1A, UTP6, ABHD14B, CFD, MAP3K6, CHAMP1, CPLANE2, DNAAF5, STARD3, TRAPPC12, RPS6KC1, MBOAT7, SLC25A22, ZBED5,
FASTKD4, IZUMO1, TOMM70, SLC25A10, PSMA5, MRPL49, PDE6D, RPLP2, SLC35E3, FMNL3, ANXA11, HS3ST3B1, SCYL1, GABARAPL2, ITGA7, C19orf48P, UBAC2, F2RL3, IRAK4, TAB1, BUB1, PFKFB1, ARMC12, ZNF747, CDC26,
CIAO1, FICD, TNFAIP8, NUCB2, HOXB6, PEAR1, CHST2, ANGPTL4, RNF139, VCF1, GINS2, OCA2, SRMS, YWHAH, YEATS4, LOC730098, USP37, TXNDC11, NAB2, PITPNB, FAM3A, STK26, ORAI1, SLC20A1, TAL1,
RHBDL1, AMIGO2, SPAG5, BRI3, BLVRA, THAP3, OAF, KIFC2, CHP2, WDR83OS, RPL8, H2AC20, DNAJC21, CUL2, GPS1, ARL2, RGL1, TRMT61A, LMBR1, ATP5F1C, MYLK3, TAPBPL, CRYZL1, POFUT1, CDKL1,
CIMIP6, NELFB, SQSTM1, BTF3L4, GID8, TUBB3, SSBP4, SESN2, HNRNPLL, COQ8B, CHCHD2, UBN1, AP1S1, BBX, NDUFB8, AP1M2, PPP1R14D, LSMEM1, FOXRED1, RPS15A, CCDC15, RITA1, LGALS4, PFAS, SZRD1,
EIF2A, UBP1, FOXA3, RBM4, GOLPH3, WDR77, PMEL, URM1, TTC3, C1QL4, VSIG10L, BRME1, NUP98, TRAV40, GTF3C1, CLCN7, MT1X, TRIM56, MROH8, PAIP2, VPS35, DNAAF10, HSPA1B, HFM1, DHRS13,
UBR4, MYBPC2, IRF6, PKN1, RBM3, ANKRD2, TMEM223, PTDSS1, UQCRQ, PARD6A, SWSAP1, NR2F6, KMT2E, TMEM234, TAFAZZIN, HTATIP2, THRAP3, TCAF1, TMEM100, SDF2L1, ZBTB43, KAT2A, CYP26A1, BRSK1, TMC8,
TMEM238, LRP10, DTX3L, CA14, BSND, TCP1, NEDD8-MDP1, C20orf203, C14orf119, CHEK2, LRRC56, SLC71A1, CCDC163, NXN, ATG16L2, HOOK2, SLC9A5, ZNF282, ZNF195, ZNRF2, TLCD1, NUP62, TUBB2A, KLK13, PYGO2,
EME2, TBC1D17, P3H3, CD274, PSMD4, ZNF641, PPFIA3, SPATA2, CCNB2, ZSWIM7, CORO6, MRPL12, CHML, AP5S1, C16orf95, ACOT13, C6orf120, FCRLB, CAND1, TMED1, EVI5, LCORL, MPDU1, KCNAB2, FASTK,
ECHDC2, CBLC, FKBP15, PPT2, PDZD7, RTEL1, TNNT2, RBM38, DRC8, ZNF691, BAHCC1, MLLT11, ADGRV1, CCDC167, ODC1, EFNA3, DHX30, S100A11, IL2RB, C1orf54, PRR3, KCNK7, ST8SIA6, MICAL2, ITGB2,
GLYCTK, TEX38, C5orf47, C19orf12, ZMAT5, B3GNT3, ITPA, EIF4EBP2, CCDC8, SLC39A1, PIGW, TBC1D9B, FCN3, B3GNT8, RRP9, NDFIP1, GDE1, S1PR2, SLX4, CERS1, TICAM1, GARS1, ITSN1, HIVEP1, RNF213,
SMARCD1, ZKSCAN8, DIO1, SRPK3, KEL, GAD1, RUVBL2, GDF1, RASSF2, CFAP96, GCKR, MBD6, EML3, UBE2E1, ALKBH2, RCN3, APBB3, HDHD3, MON2, ALG8, MEPCE, MARVELD1, CCDC90B, UBE2R2, ENTPD5,
FOXH1, MAMDC4, TRADD, MTPN, VTI1A, TEDC1, IFT172, LRP4, HAUS8, RPS26, SYF2, EFHC2, XPA, TRIM24, SLC29A2, HAPLN3, HMOX2, SUSD1, CSNK1D, SMN1, BLOC1S5, IPO13, RNASE1, ZMIZ1, ABITRAM,
RNF121, ST3GAL4, ZNF596, CDC34, PABPC1, NPEPPS, XRCC1, CRKL, VSIR, PNISR, PCGF1, ARPC5L, FBXW11, LETM1, CDKN1C, IFT122, WDR48, CPSF4, IFI27L1, KRTCAP3, TMEM208, RSU1, DDN, PPP1R3D, TMC6,
YME1L1, SHC1, DYNLT4, MINK1, ZC3H10, CDHR2, CEP192, PSRC1, KDM2B, VIM, QTRT1, H6PD, ZC3H6, RAPGEF2, KHDRBS1, PFKFB4, ZNF440, TAF6L, SMIM10L2A, AP3M1, SFXN4, PIK3R2, SPG7, AFG1L, CRPPA,
ZNF20, HSD11B1L, STAT5B, YWHAB, IL4, ZNF526, SMARCB1, GRK6, PDCD6IP, C8orf76, ADD3, MRPS23, DAGLB, NUMBL, SRSF11, FTH1, PDK1, NPB, ERCC1, PDSS2, ZNF335, TEN1, ARHGAP18, RFC2, MMP24OS,
FDXR, MACROH2A1, NDUFAF1, ABCB9, LRP12, KIAA2013, TASOR2, ATF7-NPFF, RASGRP4, APOBEC3D, SRRD, FCHO2, PUS7L, GCFC2, NSL1, SPTY2D1, GRIN2C, DRAP1, YBX1, TRAF5, CDH24, CERS2, ACYP2, CTTNBP2, FKBP1B,
TBX1, PLEKHM1, HNRNPA3, UBTD2, PPIL2, FBXO6, DBP, NAA80, STUB1, PSMB3, FOXJ3, ZNF281, ZNF346, TMEM209, ZNF580, TPR, TTLL4, XXYLT1, TOR1AIP2, ZBTB17, ARL6IP6, MSLNL, UQCR11, SOCS1, CREB3L4,
TLE3, SEMA4C, FAM168A, PRKCA, ZNF219, WBP1L, CCT2, E2F4, AHSP, ACKR1, THAP7, CD58, SPESP1, FOXS1, RPL7L1, CENPN, IQGAP1, MRPL19, TBC1D10C, MAP3K20, ZNF280A, SRCAP, PRKCG, PILRB, GOT1,
BRAP, RTL10, ZDHHC9, CDV3, ACY1, VSTM2L, HBG1, TAF12, PRELID1, GDAP2, RETREG2, BAG6, FLOT1, TMEM186, TBCB, SAXO1, LENG8, MRPS35, TXNDC12, EGLN2, CBFA2T2, SLC2A1, ETNK1, TCF4, ZSCAN16,
DNAJA4, TMEM169, STIP1, BORCS7, PCGF3, MAPDA, CA13, CDK5RAP3, BUD23, TRAPPC10, MISP, ENTPD7, KDM5B, LNPK, ATPSCKMT, GAS2L1, TTLL1, MST1R, ZNF821, HMGN4, MRPS14, ACVR2A, MRPL53, KIF5B, MTHFD2,
RBM26, DCXR, FBXO4, ACSBG2, CD52, PRKACA, IVNS1ABP, SPATA1, BICRAL, ADAMTSL5, HASPIN, SP1, CARS1, BRPF1, UBE2G2, SECTM1, SEC14L4, ERI2, NPFF, DNAJB11, SLC4A1, PACC1, RNPS1, NAGS, CCT7,
TUFT1, BCL2L2, B4GALT5, LMNA, CCT5, OR2AT4, NAPEPLD, RPS3A, ARMC10, ARPC5, MAD2L1BP, PPP1R15B, WDR81, COL20A1, DESI2, NDST2, DLL3, GMEB1, NBEAL2, TAS1R3, NEMP2, H2AZ2, ACBD6, POLR3H, SP8,
CDC27, CSPP1, LINC03040, ISG20, RHBDF1, FZD4, TMEM60, PABPN1, CYB561D1, HSPB2, ANKRD17, CEBPB, PNKP, KIF13B, PARN, ACTR3C, DDR2, CD3D, CLCN6, NEU1, XPR1, MOSPD3, ZFP91-CNTF, ITPRIPL2, CAPZB,
GNB4, ERP29, SH2D3C, GAL3ST4, HEATR1, LAT, METTL14, FPR3, HIRA, IL9R, CCP110, SPAG9, ERAL1, MGAT1, POFUT4, IL25, PPP1R3F, NIPAL1, TANGO2, OBSL1, CD2BP2, KDM1A, PLPP7, ANKRD13C-DT, TBCE,
YJU2, DDR1, TMEM200B, GTF2F1, MC1R, SCAP, PCNP, NFIX, MCM7, EPPK1, PRPF39, PCMTD1, SRD5A1, EDEM1, RSRC2, ANXA1, YY1, LMLN, RAD52, CRYAB, FOXK1, NMU, UBE2V2, LDLRAD2, CPNE7,
GORAB, FOXO4, CALML4, TRPM7, SCLY, MYBPHL, PTGES2, SLC6A19, ST6GALNAC6, FNDC11, STK36, MAP2K1, ARID3B, GSDMD, SEC31A, TBKBP1, DNAJB5, VANGL1, UPF1, EMSY, BICD2, GMFB, ZNF274, DNAJB4, MEMO1,
WAPL, POLR2B, ITGB7, BCKDHA, CCDC194, SLC35D2, CDC45, CYTH1, NEK9, PITX1, RGS9BP, ATP6V0B, TREML2, CBX7, CCDC183, NMT2, FAM13A, NUP160, DCAF11, APOBEC3C, PBX2, MAN2B1, MAP7D1, TTYH2, SEPTIN8,
KIAA1586, SYT11, BRD2, MED13L, E4F1, MTCH1, SSBP3, DIS3, RBP5, ZBED1, TMEM126B, UCP3, SLC7A5, H2BC5, MTR, WDR59, SCFD2, TBC1D24, BCAP31, PRSS35, MBLAC1, MATN1, CCDC169, ARSA, IQANK1,
DSCAML1, PLA2G6, ZFAT, UTP4, DNAI1, MACC1, AKR1D1, CCDC47, SPTBN4, VMAC, MRPL2, PAQR7, MESD, SAMM50, CACNA1I, IP6K2, NUDT18, ARL11, AHSA2P, PCBP2, ZFYVE16, CAMSAP1, ST6GALNAC1, PGGHG, POU4F1,
CYB561, LOC112694756, LASP1NB, SCARB1, CENPM, HDAC7, ZNF436, RRP1B, SLC75A1, CSNK1G2, ANTXR2, CCM2, KBTBD3, CXCL2, SLC9D1, TCF19, CEP95, ZNF768, DGCR6L, PIP4P1, BCOR, CACTIN, SAP25, PREB, TAF6,
TBC1D2, GLI1, NEK3, ITPKC, SYNJ1, TNFRSF10B, TMBIM1, SNAPC5, DNMT1, IFT25, FBXO27, PI4KB, ALG9, NFATC3, UBE2T, TNNI3, DIS3L2, LSP1, CDC25B, CCZ1, CCDC187, ART4, C6orf47, PSMC4, EVA1B,
MYO9B, PEX14, VSTM4, CATSPER4, DOCK11, EXOC3L1, HSD3B7, TP53INP1, ADHFE1, FARSA, MTERF3, KCNN4, DMTF1, TTC9C, IL1R1, CYB5R5, ZRANB2, SCAMP4, TVP23B, RPL15, PSMA2, RILP, HS1BP3, CORO7, SLC35D4,
FUCA2, FIBCD1, TM9SF1, TAF1D, TMEM92, ADIPOR1, CRLS1, GMPS, ITGB3, MFSD12, ZNF490, ATP2C1, PTGES3L, CCDC3, UBXN4, FHIP2B, HYAL3, LONP1, NOP2, MAP3K3, SH2B3, ZNF514, SUDS3, KDELR3, SEPTIN9,
DCPS, AGFG2, PTPN22, TEX261, NYAP1, ULK3, CRB2, VPS9D1, PRKAG1, SLC22A5, ALKBH6, COPS3, HNRNPU, MAN2C1, JUND, BSDC1, CCSER2, PPARA, RFX1, NDUFA5, MCFD2, INPP5J, COTL1, FIP1L1, CHI3L2,
TEAD2, HDAC5, HBQ1, WFIKKN1, NUDT4B, R3HDM4, LRRC59, AQP6, LOC402624, PLXNB2, TNPO3, AP1G2, NBAS, CTDNEP1, CSF1R, MAF1, HSPA1A, ZNF680, PHF6, CISD3, NT5M, MBOAT1, RAD9A, NAIF1, NEMP1,
PI4K2B, S1PR4, ATF5, FXYD7, NR6A1, C11orf21, BAK1, ATAD2B, HNRNPH3, SP7, GCDH, AQP3, ZNRF3, MPV17L2, PDE6G, PPM1J, NPM1, MFN2, NUDT8, ARFGEF2, VIRMA, GPBP1, LSS, ATP6V1A, STARD7,
TNFRSF10A, CD3G, ERCC6L2, NADSYN1, DEPDC4, CHCT1, SAMD15, CENPS, USP21, ZNF34, FOSL1, BORCS5, MAP3K12, BST2, ODAD4, UTP11, PMCH, RELA, HCFC1, HSPB7, KRTDAP, GPATCH3, EEF2KMT, TYROBP, ESYT1,
ZMYM4, HNRNPA2B1, TXNDC16, ATF4, VPS54, ADAT3, RNF167, MAPK12, CHUK, FMO5, TYK2, KDELR2, PDE7A, KLF10, NCDN, FGFRL1, RIOK3, POLR2D, WDR5, GNG8, ACACA, CHMP4A, NOL10, EFCAB14, CMTM3,
BCKDK, DLAT, RNF181, FBXO42, FTL, TOMM6, PCDH12, TCIRG1, TOMM40, NOL7, CDC50A, POLR2I, ATXN7L3, RELN, BBIP1, APOE, ETS2, ANKRD16, NMNAT1, CSNK2B, ECSIT, DEF6, CTBS, KTI12, MRPL30,
ADAM10, PPP1CB, SMIM20, GALC, IL5, CKLF-CMTM1, EEIG2, ATXN7, TFE3, ARRDC3, MMP14, PHF19, CITED2, ARMC2, LPAR5, CTCF, KIFC1, GPR137C, CREB3L3, MYL6, ALDOA, ITPKA, ATPAF2, FGF22, IFITM3,
BTN2A1, EDC4, MOGAT3, RAB35, RRAS, DNAI2, RRM2, NAPRT, PPIL4, ACADS, ZNF524, KIF18B, HDDC2, IARS1, IARS2, CLCNKA, HSPA8, ING3, SRGN, CELSR2, STXBP3, PDPK1, HPS6, RCC2, NSMF,
PEX10, RWDD2A, HLA-A, UIMC1, ZNF805, RNF215, ZMYND8, NUDT19, MRPL20, PPRC1, TCF25, ACAA1, PGRMC2, PLK3, MRPL27, SUCLG2, FUZ, GOLGA2, GYPC, TMED7, PKLR, CHCHD5, LDLRAP1, FECH, MSRB1,
PFDN2, BAIAP3, SEC14L1, ACE, SOD1, KRT10-AS1, HSPB2-C11orf52, TRIP4, SRL, OPRL1, BZW1, APOM, HAUS1, FGF8, MISFA, HADHA, WDR45, PRELID3B, TMEM265, FAS, STAT1, TRAP1, SHISA5, CFAP251, CEACAM5,
UNC13D, KIF18A, HBZ, GLE1, ATP5PB, DDX50, TRIM44, MINDY4, RPL18, FBXL6, IBTK, CEP350, NIPBL, UCKL1, ANO10, C18orf21, INTS4, MARK4, VWA7, PPP1R9B, COA6, TAF8, NOSIP, ACP2, WDR37,
CCNDBP1, ZNF12, RPS21, RBCK1, KLHL20, HYPK, EFNA4, KIF16B, ELP6, CLIP2, TFG, DOK2, MYO19, AIFM1, PNLDC1, FBRS, RPS23, AK1, RNF217, ZNF706, TMEM183A, ACVR2B, AMN1, NNT, EFCAB13,
ARHGDIA, SLC39A13, HMCES, ACTB, ZBTB26, AEN, PCNA, DYNLT2, VAMP1, ASPHD2, FIZ1, HLA-DMA, NDUFV3, HOXB1, FCHSD2, C1QC, CPT1A, UROS, TEX10, FN3K, ECHDC3, GALNT11, SRF, ARMC6, DUSP2,
ZNF665, DPAGT1, PAFAH2, CMC1, PLXND1, CATSPERD, ZSCAN12, TUT1, ZFPM2, EPHX2, IQGAP2, RPL37A, IQUB, ANAPC2, NQO2, SIRT1, NAA38, AFDN, INPPL1, CSF2, CFAP58, PNKD, PEX6, SEH1L, RAD23A,
HLCS, MBD4, EIF4E, DDX59, LIN52, ARHGAP26, UBR5, PRICKLE4, EIF4H, STK40, PTRHD1, LMO2, FXYD5, CCNQ, ECHDC1, USP39, MRPS15, HADHB, CAMK1, FAM161B, AARSD1, SEPTIN12, UBXN1, MSMP, DDX23,
FOXK2, ZNF518B, SPACA6, PIM1, SPATA20, ZBTB18, GNPDA1, DCAF5, PRRT3, NBPF11, TNFRSF1A, ARL16, ZNF79, WIPI2, ASB16, CHD1L, TNFRSF12A, TIMM10B, SHISA4, GPR146, UQCRC2, STXBP2, SLC25A1, C19orf53, CBL,
ZNF846, ANXA2, RPS18, C17orf75, TAF9B, MADD, SPDEF, OMP, RFT1, CNOT6, HACD2, GOLIM4, PDE11A, C17orf58, AFMID, EEF1AKMT3, TMEM80, TRPM4, KLK8, CNGA4, OR7G1, SPPL2B, SYCE2, USP53, SORD,
PSMG1, UQCRH, SNX29, IMMT, DCAKD, WDR7, ZNFX1, RHOBTB3, HNRNPM, ZBTB49, AMN, KRT8, RPL35A, ARHGEF40, ARF6, ZBTB37, SLC35G2, DMWD, COQ5, PPM1G, NT5DC2, VOPP1, NFE2, COMMD7, SPTBN2,
SLC43A3, PSMG3, CNKSR3, EXD3, DCLRE1A, MRPS7, KCMF1, SLU7, FERMT3, SNRNP40, CSNK1A1, SLC35E4, BKGD, ZFP36, FUS, CFAP221, LRRC61, SLC9C2, MYO1G, ZBTB12, KATNB1, POGLUT3, MTHFS, NAA60, CEP170,
PPP1R14B, C9orf78, CCDC125, VPS37B, NTMT1, VCP, YWHAZ, PORCN, GALNT6, ZBTB42, TM7SF3, ABHD3, CSTF2, NDUFB4, STX10, MCRIP2, THAP6, TRAPPC5, ANKRD13A, PLEKHA4, HECTD4, TLCD4, LRRC8E, PNRC1, APOA2,
PPM1F, SLC12A9, ERP44, C1orf52, ISOC2, UVRAG, ANXA9, KLHL21, TRAF3, C9orf40, TIGD3, EPC1, UPF3A, CORO1C, LASP1, ARL8A, GLO1, KCNIP2, SH2D1B, MAPK1, TARS2, LRBA, ADAMTSL4, SMAD3, NOP58,
PFKFB2, RNF223, RBM33, C22orf39, LIG3, SMIM5, KCTD4, LZTS2, PTPRU, LAMTOR4, PLTP, NUP85, SNAPC2, CKS2, ZNF652, UBL4A, MRPL11, DTX4, SLC35B3, PBDC1, CXorf65, PCDH1, KRABD3, LCTL, PRXL2B,
MRM1, TMEM198, ITM2C, SAR1B, VDAC2, ZNF385A, CTDSPL2, KLF3, FRS2, APEX2, CAPN2, WDR31, RHBDF2, POLD4, METTL25B, LDHD, ALG12, GOLM2, SOS1, NAA15, TTLL13, ETFA, OXNAD1, JAK2, ACTR1A,
SPTSSA, DDX1, RPS5, GALNT9, EMP3, ARPC4, HACD3, POLR2G, TRIR, HDDC3, SS18L1, C19orf38, CCRL2, NDUFA11, ARHGEF1, AOPEP, SEPTIN5, FAM167B, BRK1, SPATC1L, RCOR2, CARD19, BBLN, PIGQ, COQ8A,
HECW1, RAB1A, SPAG1, RAB10, MORN1, DHRS3, CIRBP, ANKRD45, SCYL3, ZMYND12, RNF144A, PRSS8, RWDD1, DAPP1, TRIM58, TWF2, DHRSX, ZNF678, KPNA3, NOM1, WDFY2, CACNA1F, CHIC2, FAM78A, H3-3A,
LCN12, SRRM2, MKLN1, SYNGAP1, TXNRD1, SOCS4, TREX2, MXD3, FDPS, MORF4L2, C20orf204, NDEL1, BIRC2, HLTF, KIDINS220, SLC38A10, CENPX, ZGLP1, RCOR3, COG5, COG6, PRIMPOL, ANKFY1, ZBTB39, SEC22C,
RERE, EXTL2, TFR2, ABCF2, L1CAM, GABARAP, CHRD, TJP3, UBXN10, EIF6, CNPPD1, NCK2, EPS15L1, NOCT, SORBS1, SEPTIN11, PDE12, USP42, BLTP3A, LBX2, UBE2V1, SLC68A1, CD276, JSRP1, ATG7,
ZMYM3, PPAT, ZNF785, PSIP1, CEP43, NTNG2, L3MBTL1, NPR2, VIPAS39, THAP5, SKP1, GTF2I, ETV1, PPP4C, SNX25, TRAPPC1, EXPH5, CYB5R1, LAPTM4A, ZNF511, GTPBP4, ZWINT, MANF, SPINDOC, ARFRP1,
SNX22, STARD5, PAGR1, CASS4, MAU2, VAV1, PITPNM1, SYNCRIP, OGFR, TIPE1, MOGS, HIPK1, CHIT1, PIAS4, PARP1, GIPC1, PPIL6, GFOD2, MIER1, CHST3, PCK1, PYY, GLUL, XAB2, ATP6V1F,
ELK1, TSLIG1, SMG9, E2F6, FER, ZNF572, GTF2H4, NAXD, QSOX1, CD22, PRR14L, DDX51, CYB561A3, KCNH2, ZNF428, DCAF8, MELTF, MAST3, ART1, ATG13, TMEM204, P4HB, NOP16, PRELID3A, KDF1,
APOBEC2, AHI1, OSBPL2, SMAD4, MARCHF3, ZNF668, SNX15, CD63, HMGXB3, GOSR1, NOA1, PPP1R37, NUDCD2, KANSL2, CALR, MAP1A, DRC7, DUSP7, HMGB1, ADAMTS10, SUMF2, SSC4D, ACOT8, ATAD5, GLIS2,
ZNRD2, TMEM107, GMPPA, PRPSAP1, HERC1, ERAP1, RASIP1, PLEKHA3, ZNF791, CNBD2, RAB11FIP1, SLC25A43, CAPZA1, MKRN2, TFCP2, DLG1, PURG, PNPLA8, PKNOX1, MTIF2, MIIP, MAP3K11, NDUFC2-KCTD14, ZFP92, ALKBH4,
ZNF487, SNRPB, DERL1, KCTD19, ZSCAN9, PRDX1, DHX29, ATG10, ZP1, ZDHHC17, METTL21A, ABCA2, MEF2B, SPOP, ST7, DENND10, ATP6V0A2, CALCOCO2, SH3BGR, MRPL15, GP1BB, TOP2B, CA9, EXOSC4, RNF212B,
SEMA6C, IFITM1, SIAH2, GPX4, DBI, GATA2, CD68, RASSF1, DDB1, COP1, IGLV6-57, SMIM1, LCN2, RMDN3, MIF, CUEDC2, LPXN, TMEM164, RNPEPL1, MED10, APOBEC3F, CNOT2, RAP2C, USP36, TGFB1,
UBE2F, NEURL4, GFPT1, SLC17A7, PMPCA, DNAH3, CDPF1, IL5RA, COLGALT2, IWS1, RUMY1, LAMTOR5, PSMA7, NPBWR2, WDR46, POP7, RXFP4, MIB2, RPS6KA5, BMPR1A, MAJIN, SELENOM, SLC12A4, ANP32E, MLXIP,
DCTN5, KARS1, IFT74, PJVK, NXF1, PPP1R16B, STK38, ANKRD24, TREX1, SLC6A8, SND1, ZFYVE21, PYCR3, THOC1, KCTD6, SMPD1, ADH5, ACAT1, LLGL1, NANOS3, SDHC, GPR68, TMEM138, SEPTIN1, BCL9L,
SGK2, ST20, CRABP2, LDAF1, KGD4, PRKD2, C1orf116, KPNB1, IL17RC, RRAGC, SLC8B1, DGKA, ZNF398, ZNF500, DCTN2, ASB13, AXIN1, ACTL10, NOXA1, DIAPH1, HACL1, ENY2, MAP3K10, CYC1, HTT,
PRKAR1A, UBXN11, SMAD5, WAC, FTSJ1, SDHD, GPR162, ACOX3, ARMH2, ZDHHC24, PCID2, DPP7, PLK4, CCS, FGR, PODNL1, RPLP0, TXNDC2, CCDC88B, SSH1, BCLAF1, CDKAL1, ANKRD13C, ZFP36L2, PTPN6,
ZSCAN25, AHCYL1, DVL3, HIPK4, CTDSP1, CSRNP1, GPAA1, DDIAS, PCBP4, SRP9, SUPT4H1, TRIM39, FES, SETD2, RSBN1L, ISCA2, ZBTB22, ZNF581, ZNF260, PC, SPPL3, SPI1, TIMM17A, SBK1, NAGLU,
ARHGEF7, USP1, FANCI, ARF5, PTPN7, ENTPD3, SLC25A3, ATP5MG, SHD, TP53RK, ELF3, EMC1, FAM111A, PICALM, SCAND3, CKAP2, BTN3A2, SGF29, YIPF4, EXOSC5, GPATCH4, URB2, P4HTM, STXBP5, GALNT4,
TBXA2R, CLEC11A, NDUFAF3, ELOB, KLHL30, UTP23, MGAT3, TLCD3B, HES4, BABAM1, AP4B1, PITPNA, MVB12A, AHDC1, TMEM43, ZNF630, TULP1, STAT5A, RPS28, FBXL14, GMPR, KAT6A, NUP153, OLFML3, SCO2,
KLHDC8B, CEBPZ, ANKRD13B, CRYBG2, SPOCD1, NHSL3, IL40, TRAPPC4, MCOLN1, PAAF1, TCEANC2, PKD1, ASAP3, SOCS2, SLK, ELAPOR1, CEP164, SRSF4, CLCF1, BLOC1S5-TXNDC5, POLK, RDH13, RPS17, DUSP5, S100A14,
AQP1, PSME1, SH3GLB2, CREB3L2, ECM1, PSD, ZP3, WDR76, KHDC4, SNAPC4, SLFN14, POLRMT, DDX54, TRAFD1, HOXB3, DUSP13B, ZBTB24, PAICS, CAMTA2, ME1, ZNF81, GIT2, S100PBP, VENTX, CLCN2,
PIR, MUS81, SGO2, PYROXD1, NFE2L3, DGCR8, TOR1AIP1, TLR9, SLC9A8, LRFN1, SMARCC2, KCTD3, PRPF6, YIPF3, PPP2R1B, EEPD1, EPS8, STYXL1, CD55, FBXL8, COA4, HIGD2A, CTBP1, RELL1, RAD17,
CTF1, DIP2B, DYRK1A, SLC9A1, NCR3, TNNC2, ABHD2, RPL5, ALKBH5, ATP7B, SUSD3, DDX31, H3C1, KHSRP, ANO8, FCGR2A, RAN, MFSD6, SLC38A6, MCU, PRDX3, WDTC1, CNIH3, UPP2, HDAC1,
POU2F2, IDH2, JCAD, INTS13, KDM6B, C5orf34, GFY, PRMT9, TSEN34, NFE2L1, EPS15, INTS11, BIN2, NCKAP1, KLF6, RAC1, RPRD1B, MRPL58, CCDC57, NUDT22, CYSTM1, RNH1, TRPV3, UROD, CHD4
